microRNA set: GO0051879 hsp90 protein binding
Species: Rattus norvegicus
Database: miEAA, miRWalk GO mature

microRNAs (2):
rno-miR-18a-5p, rno-miR-124-3p
